# S100 protein binding (GO:0044548)

Organism: Homo sapiens
Source: miEAA, GO Annotations indirect mature

microRNAs (215):
hsa-miR-4753-3p, hsa-miR-3199, hsa-miR-4728-5p, hsa-miR-1909-3p, hsa-miR-30c-5p, hsa-miR-30c-2-3p, hsa-miR-3677-5p, hsa-miR-505-5p, hsa-miR-6719-3p, hsa-miR-6878-5p, hsa-miR-3074-3p, hsa-miR-31-5p, hsa-miR-548ah-5p, hsa-miR-149-3p, hsa-miR-302d-5p, hsa-miR-4763-3p, hsa-miR-6785-5p, hsa-miR-526b-5p, hsa-miR-6886-3p, hsa-miR-18a-5p, hsa-miR-4786-3p, hsa-miR-222-3p, hsa-miR-206, hsa-miR-133a-3p, hsa-miR-3173-3p,
hsa-miR-142-3p, hsa-miR-16-5p, hsa-miR-25-3p, hsa-miR-6134, hsa-miR-141-3p, hsa-miR-5579-3p, hsa-miR-218-5p, hsa-miR-6788-5p, hsa-miR-324-5p, hsa-miR-296-5p, hsa-miR-3622b-5p, hsa-miR-6816-5p, hsa-miR-6076, hsa-miR-122b-5p, hsa-miR-938, hsa-miR-3180, hsa-miR-4439, hsa-miR-4495, hsa-miR-4526, hsa-miR-3184-5p, hsa-miR-7110-5p, hsa-miR-6730-3p, hsa-miR-136-3p, hsa-miR-362-3p, hsa-miR-506-5p,
hsa-miR-6766-5p, hsa-miR-1257, hsa-miR-570-5p, hsa-miR-874-3p, hsa-miR-575, hsa-miR-6752-5p, hsa-miR-1180-3p, hsa-miR-544a, hsa-miR-4446-3p, hsa-miR-6857-3p, hsa-miR-320a-3p, hsa-miR-4513, hsa-miR-1233-5p, hsa-miR-365b-5p, hsa-miR-4789-3p, hsa-miR-4707-5p, hsa-miR-132-3p, hsa-miR-197-3p, hsa-miR-149-5p, hsa-miR-548a-3p, hsa-miR-648, hsa-miR-943, hsa-miR-5582-3p, hsa-miR-548ag, hsa-miR-4675,
hsa-miR-6842-5p, hsa-miR-548ar-3p, hsa-miR-6728-3p, hsa-miR-221-3p, hsa-miR-302b-5p, hsa-miR-1301-3p, hsa-miR-326, hsa-miR-506-3p, hsa-miR-215-5p, hsa-miR-8052, hsa-miR-548az-5p, hsa-miR-6797-3p, hsa-miR-3196, hsa-miR-4766-5p, hsa-miR-4296, hsa-miR-8085, hsa-miR-1224-5p, hsa-miR-3941, hsa-miR-3157-3p, hsa-miR-4307, hsa-miR-1295b-5p, hsa-miR-26b-5p, hsa-miR-192-5p, hsa-miR-150-5p, hsa-miR-3171,
hsa-miR-1912-3p, hsa-miR-29a-3p, hsa-miR-30b-5p, hsa-miR-32-5p, hsa-miR-4736, hsa-miR-3691-3p, hsa-miR-204-5p, hsa-miR-548t-5p, hsa-miR-184, hsa-miR-568, hsa-miR-7-5p, hsa-miR-4676-5p, hsa-miR-5088-5p, hsa-miR-548ai, hsa-miR-30e-5p, hsa-miR-589-3p, hsa-miR-4781-5p, hsa-miR-449b-3p, hsa-miR-6732-5p, hsa-miR-1-3p, hsa-miR-328-3p, hsa-let-7f-5p, hsa-miR-216b-3p, hsa-miR-5004-5p, hsa-miR-195-5p,
hsa-miR-4741, hsa-miR-6855-3p, hsa-miR-3660, hsa-miR-7854-3p, hsa-miR-6814-5p, hsa-miR-324-3p, hsa-miR-138-5p, hsa-miR-3136-5p, hsa-miR-6883-5p, hsa-miR-7150, hsa-miR-548az-3p, hsa-let-7c-5p, hsa-miR-4453, hsa-miR-4294, hsa-miR-1207-5p, hsa-miR-122-5p, hsa-miR-3180-3p, hsa-miR-3621, hsa-miR-6818-5p, hsa-miR-6756-5p, hsa-miR-10a-5p, hsa-miR-181a-5p, hsa-miR-6778-3p, hsa-miR-130b-5p, hsa-miR-30d-5p,
hsa-miR-423-5p, hsa-miR-3665, hsa-miR-4751, hsa-miR-4265, hsa-miR-4538, hsa-miR-1226-3p, hsa-miR-3609, hsa-miR-421, hsa-miR-1303, hsa-miR-15b-5p, hsa-miR-6884-3p, hsa-miR-6891-5p, hsa-miR-615-3p, hsa-miR-365a-5p, hsa-miR-205-5p, hsa-miR-186-5p, hsa-miR-556-3p, hsa-miR-7109-3p, hsa-miR-4733-3p, hsa-miR-6516-3p, hsa-miR-6877-3p, hsa-miR-8485, hsa-miR-876-3p, hsa-let-7a-5p, hsa-miR-183-5p,
hsa-miR-124-3p, hsa-miR-30a-5p, hsa-miR-329-3p, hsa-miR-769-3p, hsa-miR-500b-3p, hsa-miR-3158-3p, hsa-miR-6069, hsa-miR-4651, hsa-miR-944, hsa-miR-29b-3p, hsa-miR-6778-5p, hsa-miR-4773, hsa-miR-484, hsa-miR-6819-3p, hsa-miR-671-5p, hsa-miR-4428, hsa-miR-3934-3p, hsa-miR-30c-1-3p, hsa-miR-3185, hsa-miR-608, hsa-let-7b-5p, hsa-miR-335-5p, hsa-miR-100-5p, hsa-miR-223-5p, hsa-miR-376a-3p,
hsa-miR-92a-3p, hsa-miR-186-3p, hsa-miR-651-3p, hsa-miR-511-3p, hsa-miR-548e-3p, hsa-miR-155-5p, hsa-miR-548ba, hsa-miR-6825-5p, hsa-miR-34a-5p, hsa-miR-3133, hsa-miR-548f-3p, hsa-miR-92b-3p, hsa-miR-6731-5p, hsa-miR-6722-3p, hsa-miR-4322
